TIRATRICOL
Homo sapiens, Probes & Drugs

Targets (33):
- ABCB11 (ATP binding cassette subfamily B member 11): biochemical pActivity 4.75
- ADORA3 (adenosine A3 receptor): biochemical pActivity 5.12
- ADRA1A (adrenoceptor alpha 1A): cellular pActivity 5.38
- ADRA2A (adrenoceptor alpha 2A): cellular pActivity 5.03
- AGTR1 (angiotensin II receptor type 1): biochemical pActivity 4.8
- AR (androgen receptor): cellular pActivity 4.46
- CHRM2 (cholinergic receptor muscarinic 2): cellular pActivity 4.82
- CYP1A2 (cytochrome P450 family 1 subfamily A member 2): biochemical pActivity 4.9
- CYP2C9 (cytochrome P450 family 2 subfamily C member 9): biochemical pActivity 5.3
- DHODH (dihydroorotate dehydrogenase (quinone)): inhibitor
- GABRA1 (gamma-aminobutyric acid type A receptor subunit alpha1): cellular pActivity 5.64
- GABRA2 (gamma-aminobutyric acid type A receptor subunit alpha2): cellular pActivity 5.64
- GABRB2 (gamma-aminobutyric acid type A receptor subunit beta2): cellular pActivity 5.64
- GABRG2 (gamma-aminobutyric acid type A receptor subunit gamma2): cellular pActivity 5.64
- HIF1A (hypoxia inducible factor 1 subunit alpha): biochemical pActivity 5.2
- HPGD (15-hydroxyprostaglandin dehydrogenase): biochemical pActivity 4.8
- HSD17B10 (hydroxysteroid 17-beta dehydrogenase 10): biochemical pActivity 4.95
- HTR1A (5-hydroxytryptamine receptor 1A): cellular pActivity 5.15
- HTR2A (5-hydroxytryptamine receptor 2A): cellular pActivity 5.02
- HTR2B (5-hydroxytryptamine receptor 2B): cellular pActivity 5.24
- LMNA (lamin A/C): biochemical pActivity 4.8
- PCNA (proliferating cell nuclear antigen): biochemical pActivity 4.6
- PDE3A (phosphodiesterase 3A): biochemical pActivity 4.77
- PDE4D (phosphodiesterase 4D): biochemical pActivity 5.53
- PGR (progesterone receptor): biochemical pActivity 4.92
- POLB (DNA polymerase beta): biochemical pActivity 4.1
- PPARG (peroxisome proliferator activated receptor gamma): biochemical pActivity 6.0; cellular pActivity 6.43
- RXRA (retinoid X receptor alpha): biochemical pActivity 5.88; cellular pActivity 4.92
- SLC10A1 (solute carrier family 10 member 1): cellular pActivity 5.16
- SLCO1C1 (solute carrier organic anion transporter family member 1C1): cellular pActivity 5.67
- SMN1 (survival of motor neuron 1, telomeric): biochemical pActivity 4.7
- THRA (thyroid hormone receptor alpha): agonist; biochemical pActivity 9.85; cellular pActivity 8.7
- THRB (thyroid hormone receptor beta): agonist; biochemical pActivity 10.7; cellular pActivity 8.4
